Organism: Homo sapiens
Source: Enrichr library GWAS Catalog 2025
Set type: genes mapped to variants associated with a trait
Resource: https://www.ebi.ac.uk/gwas

Genes (9):
CCDC54 GABRA5 GABRB3 GADD45G HSD17B2 KAT14 OR5B12 POM121L12 ST6GAL1

Gene list: THYROGLOBULIN PLASMA LEVELS
